Organism: Homo sapiens
Source: GeneSigDB
Tissue: Viral
Study organism: Human
Platform: affy_U133A
Source paper: PMID 18205922, Table11

Genes (52):
ABCA8, ADORA2A, BCL2A1, CCL20, CCN5, CDK5RAP2, CLGN, COMP, CSF3, CUL4B, CXCL1, CXCL3, CXCR4, DDX10, EFEMP1, FGF1, GBP1, GSDME, HERC5, HERC6, HSD11B1, ID3, IFI27, IFI44, IFI44L,
IFI6, IFIT1, IFIT3, IL1RN, IL23A, ISG15, ISG20, LXN, LY6E, MT1E, MX1, NMB, OAS1, PDK4, PHGDH, PIK3R1, PLA2G2A, PTGS2, PTX3, RARRES1, RGS4, RSAD2, SMS, STS, THBS2,
TLR2, VCAN

Signature: Viral_Andreas08_68genes
Table 1. 68 reproducibly differentially expressed genes in RASFsn-stimulated chondrocytes (FC ? 2; FC ? -2; RMA and GCOS); functionally annotated with reports from the literature and classified into six functional groups  
